Organism: Homo sapiens
Source: Harmonizome dataset GeneRIF Biological Term Annotations
Set type: biological term
Association: gene-biological term associations from literature-supported statements describing functions of genes
Measurement: association by literature curation

Genes (71):
XRCC1, C8G, SNAI2, MAPK3, ABCB6, CYP1A1, ESR1, HSP90AA1, RELB, GSTP1, CCL2, HDAC6, UGT1A3, BIRC5, AR, TRIP11, PTGS2, SRC, AIPL1, CYP3A4, NR1I3, JUN, AIP, CDK4, ABCG2,
NFKB1, AHR, MIR107, NUB1, CYP1B1, EGF, CCNG2, AGR2, RARA, SUMO1, HIF1A, IGH, FHL2, CAMK1, ARNT, AHRR, NCOR2, CTNNB1, SMARCA4, CYP1A2, CREM, NR1I2, MT2A, CASP8, MMP1,
TNFRSF8, BTRC, NR3C1, SOS1, SIN3A, TP53, FOXA1, PTGES3, ATM, SP1, TGFB1, ALDH1A1, CXCL8, CCL1, MAPK1, ACSL3, IL6, TOP1, ERCC2, BRCA1, CXCR4

Gene set: hydrocarbon
